microRNA set: SP2
Species: Homo sapiens
Database: miEAA, miRTarBase mature

microRNAs (78):
hsa-miR-873-5p, hsa-miR-512-3p, hsa-miR-520a-3p, hsa-miR-1234-3p, hsa-miR-6506-5p, hsa-miR-6773-5p, hsa-miR-23a-5p, hsa-miR-29a-3p, hsa-miR-4763-3p, hsa-miR-619-5p, hsa-miR-6504-3p, hsa-miR-8062, hsa-miR-93-5p, hsa-miR-150-5p, hsa-miR-3179, hsa-miR-5589-5p, hsa-miR-6760-5p, hsa-miR-4731-5p, hsa-miR-6864-5p, hsa-miR-5089-5p, hsa-miR-6722-3p, hsa-miR-1909-3p, hsa-miR-520g-3p, hsa-miR-302e, hsa-miR-1294,
hsa-miR-6134, hsa-miR-6778-3p, hsa-miR-7107-5p, hsa-miR-526b-3p, hsa-miR-106a-5p, hsa-miR-302c-3p, hsa-miR-520e-3p, hsa-miR-6731-5p, hsa-miR-6873-5p, hsa-miR-6724-5p, hsa-miR-186-3p, hsa-miR-6782-5p, hsa-miR-5001-3p, hsa-miR-302b-3p, hsa-miR-6802-3p, hsa-miR-638, hsa-miR-7854-3p, hsa-miR-520c-3p, hsa-miR-8085, hsa-miR-4438, hsa-miR-4772-3p, hsa-miR-520h, hsa-miR-6877-5p, hsa-miR-7106-5p, hsa-miR-7151-3p,
hsa-miR-7112-5p, hsa-miR-20a-5p, hsa-miR-4756-5p, hsa-miR-520d-3p, hsa-miR-6133, hsa-miR-373-3p, hsa-miR-6129, hsa-miR-372-3p, hsa-miR-6127, hsa-miR-4710, hsa-miR-7515, hsa-miR-4739, hsa-miR-17-5p, hsa-miR-106b-5p, hsa-miR-519d-3p, hsa-miR-6781-5p, hsa-miR-520b-3p, hsa-miR-24-2-5p, hsa-miR-23b-5p, hsa-miR-6130, hsa-miR-20b-5p, hsa-miR-4510, hsa-miR-1207-5p, hsa-miR-302d-3p, hsa-miR-1321,
hsa-miR-302a-3p, hsa-miR-765, hsa-miR-24-1-5p
